# Pronucleus

Organism: Homo sapiens
Source: Harmonizome dataset COMPARTMENTS Curated Protein Localization Evidence Scores 2025
Set type: cellular component
Association: protein-cellular component associations by integrating evidence from manual literature curation
Measurement: association by literature curation

The nucleus of either the ovum or the spermatozoon following fertilization. Thus, in the fertilized ovum, there are two pronuclei, one originating from the ovum, the other from the spermatozoon that brought about fertilization; they approach each other, but do not fuse until just before the first cleavage, when each pronucleus loses its membrane to release its contents. (Gene Ontology, GO_0045120)

Genes (4):
TET3, DPPA3, METTL23, STPG4

Link: http://amigo.geneontology.org/amigo/term/GO:0045120
